GO term: lateral sprouting involved in lung morphogenesis
Species: Mus musculus
Database: Gene Ontology annotations
Description: The process in which a branch forms along the side of the lung epithelial tube.
Identifier: GO:0060490
Parent terms: is a lateral sprouting from an epithelium; part of epithelial tube branching involved in lung morphogenesis
Aspect: biological process
Evidence codes: IMP mutant phenotype

Genes annotated directly (2):
- Celsr1 (cadherin, EGF LAG seven-pass G-type receptor 1): acts upstream of or within, IMP (occurs in lung) PMID:20223754
- Vangl2 (VANGL planar cell polarity 2): acts upstream of or within, IMP (occurs in lung) PMID:20223754
